Disease: autosomal dominant limb-girdle muscular dystrophy
Species: Xenopus tropicalis
Database: Alliance of Genome Resources disease annotations
Description: A limb-girdle muscular dystrophy that has material basis in autosomal dominant inheritance.
Identifier: DOID:0110273
Parent terms: is a autosomal dominant disease; is a limb-girdle muscular dystrophy
Child terms with annotated genes: rippling muscle disease 2 (2); autosomal dominant Emery-Dreifuss muscular dystrophy 2 (4); myofibrillar myopathy 3 (1); autosomal dominant limb-girdle muscular dystrophy type 2 (1); autosomal dominant limb-girdle muscular dystrophy type 1 (6); autosomal dominant limb-girdle muscular dystrophy type 3 (5)
Evidence codes: IEA electronic annotation

Associated genes (1):
- capn3 (calpain 3): implicated via orthology, IEA based on CAPN3 (Hsa)

Further genes annotated to more specific terms (19):
cav3, cav3.2, dnajb1, dnajb13, dnajb2, dnajb4, dnajb5, dnajb6, hnrnpab, hnrnpd, hnrnpdl, lmna, lmnb1, lmnb2, lmnb3, msi1, msi2, myot, tnpo3
